Organism: Homo sapiens
Source: Orphanet rare diseases and associated genes

Associated genes (1):
- MFN2 (mitofusin 2): disease-causing germline mutation(s), PMID:20301462

Disease: Autosomal dominant Charcot-Marie-Tooth disease type 2A2
A subtype of Autosomal dominant Charcot-Marie-Tooth disease type 2 characterized by the childhood onset of distal weakness and areflexia (with earlier and more severe involvement of the lower extremities), reduced sensory modalities (primarily pain and temperature sensation), foot deformities, postural tremor, scoliosis and contractures. Optic atrophy, vocal cord palsy with dysphonia, sensorineural hearing loss, spinal cord abnormalities and hydrocephalus have also been reported.
Identifier: ORPHA:99947
Parent terms: is a Autosomal dominant Charcot-Marie-Tooth disease type 2
